Gene set: PMC3548426 F1
Species: Homo sapiens
Database: Enrichr library PFOCR Pathways 2023
Study: PMC3548426
Set type: genes read from a pathway figure of a published paper
Resource: https://pfocr.wikipathways.org/

Genes (10):
TPP1, CTC1, TEN1, GAR1, TERT, NHP2, POT1, POT1A, NOP10, STN1
